ornithine carbamoyltransferase activity
Candida albicans SC5314, Gene Ontology annotations

Catalysis of the reaction: carbamoyl phosphate + L-ornithine = phosphate + L-citrulline.

Identifier: GO:0004585
Parent terms: is a carboxyl- or carbamoyltransferase activity
Aspect: molecular function
Evidence codes: IBA biological aspect of ancestor

Genes annotated directly (1):
- ARG3 (ornithine carbamoyltransferase): enables, IBA
